Organism: Homo sapiens
Source: Gene Ontology annotations
Aspect: biological process
Evidence codes: IBA biological aspect of ancestor; IMP mutant phenotype; NAS non-traceable author statement

Genes annotated directly (4):
- NUP133 (nucleoporin 133): involved in, IMP PMID:15146057
- NUP98 (nucleoporin 98 and 96 precursor): involved in, NAS PMID:9348540
- SEH1L (SEH1 like nucleoporin): involved in, IMP PMID:15146057
- TPR (translocated promoter region, nuclear basket protein): involved in, IMP PMID:15229283

Genes annotated directly: involved in, IBA (4):
- NDC1 (NDC1 transmembrane nucleoporin)
- NUP205 (nucleoporin 205)
- NUP35 (nucleoporin 35)
- NUP54 (nucleoporin 54)

Shown not to apply (1):
- TPR : involved in, IMP PMID:11952838

Further genes annotated to more specific terms (7):
- NUP153 (nucleoporin 153)
- NUP107 (nucleoporin 107)
- TMEM170A (transmembrane protein 170A)
- AHCTF1 (AT-hook containing transcription factor 1)
- RTN4 (reticulon 4)
- FXR1 (FMR1 autosomal homolog 1)
- NUP93 (nucleoporin 93)

GO term: nuclear pore organization
A process that is carried out at the cellular level which results in the assembly, arrangement of constituent parts, or disassembly of the nuclear pore.
Identifier: GO:0006999
Synonyms: nuclear pore organisation
Parent terms: is a nucleus organization; is a protein-containing complex organization
Child terms with annotated genes: nuclear pore complex assembly (10)
